Relations of Homo sapiens GEMIN8 in curated interaction databases, through Pathway Commons

GEMIN8 interacts with ACTR1B (BioGRID) [PMID 23221635]; AHCY (IntAct) [PMID 28877994]; AKAP9 (BioGRID) [PMID 23221635]; APP (BioGRID) [PMID 21832049]; ATF1 (BioGRID) [PMID 35271311]; BAP1 (BioGRID) [PMID 35446349]; BTNL9 (BioGRID) [PMID 33961781]; CD40 (BioGRID) [PMID 33961781]; CLEC16A (BioGRID) [PMID 36538041]; COMTD1 (BioGRID) [PMID 33961781]; CPNE7 (IntAct/BioGRID) [PMID 28514442, 33961781]; CTTN (IntAct) [PMID 28877994]; DDRGK1 (BioGRID) [PMID 32807901]; DDX20 (IntAct/BioGRID) [PMID 24981860, 28514442, 29395067, 33961781]; DNAJA2 (BioGRID) [PMID 33957083]; DNAJB13 (BioGRID) [PMID 33957083]; DNAJB8 (BioGRID) [PMID 33957083]; DOT1L (BioGRID) [PMID 35850772]; DYRK1A (IntAct) [PMID 35914814]; ELAVL2 (IntAct) [PMID 32814053]; ESR2 (BioGRID) [PMID 29509190]; FAXC (BioGRID) [PMID 33961781]; FGF14 (BioGRID) [PMID 33961781]; FUS (BioGRID) [PMID 35271311]; FXYD3 (BioGRID) [PMID 33961781].
GEMIN8 interacts with GEMIN2 (IntAct/BioGRID) [PMID 23221635, 24981860, 28514442, 33961781]; GEMIN4 (BioGRID) [PMID 24981860, 33961781]; GEMIN5 (IntAct/BioGRID) [PMID 26496610, 33961781]; GEMIN6 (IntAct/BioGRID) [PMID 24981860, 28514442, 33961781]; GEMIN7 (IntAct/BioGRID) [PMID 24981860, 26496610, 28514442, 33961781]; HAX1 (BioGRID) [PMID 32877691]; ITCH (BioGRID) [PMID 26908624]; KLHL8 (IntAct/BioGRID) [PMID 28514442, 33961781]; LRRK2 (IntAct) [PMID 24947832]; LSM1 (BioGRID) [PMID 29395067]; LSM2 (BioGRID) [PMID 29395067]; LSM4 (BioGRID) [PMID 29395067]; LSM7 (BioGRID) [PMID 33961781]; MEN1 (BioGRID) [PMID 35850772]; MMS19 (BioGRID) [PMID 22678362]; MYO6 (BioGRID) [PMID 24981860]; NAPA (IntAct) [PMID 28877994]; NAPG (IntAct) [PMID 28877994]; NCKIPSD (IntAct/BioGRID) [PMID 28514442, 33961781, 35016035]; P2RY12 (IntAct/BioGRID) [PMID 26186194, 28514442, 33961781]; PARP2 (BioGRID) [PMID 23221635]; PDLIM5 (IntAct) [PMID 32814053]; PFN2 (BioGRID) [PMID 24981860]; PHAX (BioGRID) [PMID 33961781]; PHGDH (IntAct) [PMID 28877994].
GEMIN8 interacts with PLEKHA7 (IntAct) [PMID 28877994]; PTPN9 (BioGRID) [PMID 27432908]; RN7SL1 (BioGRID) [PMID 23221635]; RNU1-1 (BioGRID) [PMID 23221635]; RNU2-1 (BioGRID) [PMID 23221635]; RPN1 (IntAct) [PMID 28877994]; RPRD1B (IntAct) [PMID 28877994]; RPSA (IntAct) [PMID 28877994]; RRBP1 (IntAct) [PMID 28877994]; RSPRY1 (IntAct) [PMID 28877994]; SAFB (IntAct) [PMID 28877994]; SDC4 (IntAct) [PMID 28877994]; SEC13 (IntAct) [PMID 28877994]; SEC23A (IntAct) [PMID 28877994]; SEC23B (IntAct) [PMID 28877994]; SEC24C (IntAct) [PMID 28877994]; SEH1L (IntAct) [PMID 28877994]; SEMA7A (IntAct) [PMID 28877994]; SEPHS1 (IntAct) [PMID 28877994]; SEPTIN2 (IntAct) [PMID 28877994]; SEPTIN7 (IntAct) [PMID 28877994]; SERPINH1 (IntAct) [PMID 28877994]; SET (IntAct) [PMID 28877994]; SETD1A (IntAct) [PMID 28877994]; SF1 (IntAct) [PMID 28877994].
GEMIN8 interacts with SFPQ (IntAct) [PMID 28877994]; SGF29 (IntAct) [PMID 28877994]; SGTA (IntAct) [PMID 28877994]; SH3GL1 (IntAct) [PMID 28877994]; SH3KBP1 (IntAct) [PMID 28877994]; SHKBP1 (IntAct) [PMID 28877994]; SIGLECL1 (IntAct/BioGRID) [PMID 28514442]; SIPA1L3 (IntAct) [PMID 28877994]; SLBP (IntAct) [PMID 28877994]; SMN1 (IntAct/BioGRID) [PMID 19928837, 23112048, 24981860, 26908624, 28514442, 28877994 and 2 more]; SMN2 (IntAct/BioGRID) [PMID 19928837, 23112048, 24981860, 26908624, 28514442, 28877994 and 2 more]; SMTN (IntAct) [PMID 28877994]; SNRNP70 (IntAct/BioGRID) [PMID 24981860, 28514442, 28877994, 29802200, 33961781]; SNRPA (BioGRID) [PMID 35271311]; SNRPB (BioGRID) [PMID 33961781, 35271311]; SNRPC (BioGRID) [PMID 35271311]; SNRPD2 (BioGRID) [PMID 24981860, 35271311]; SNRPD3 (BioGRID) [PMID 33961781]; SNRPE (IntAct/BioGRID) [PMID 24981860, 28514442, 33961781]; SNRPF (IntAct/BioGRID) [PMID 24981860, 28514442, 33961781, 35271311]; SNRPG (BioGRID) [PMID 28514442, 33961781]; SNRPGP15 (IntAct) [PMID 28514442]; SNRPN (IntAct/BioGRID) [PMID 28514442, 33961781]; SNW1 (IntAct) [PMID 28877994]; SNX9 (IntAct) [PMID 28877994].
GEMIN8 interacts with SORBS1 (IntAct) [PMID 28877994]; SORBS2 (IntAct) [PMID 28877994]; SPINT1 (IntAct) [PMID 28877994]; SPTAN1 (IntAct) [PMID 28877994]; SPTBN1 (IntAct) [PMID 28877994]; SQSTM1 (IntAct) [PMID 28877994]; SRC (IntAct) [PMID 28877994]; SRRM2 (IntAct) [PMID 28877994]; SRRT (IntAct) [PMID 28877994]; SSR1 (IntAct) [PMID 28877994]; STOML2 (IntAct) [PMID 28877994]; STON2 (IntAct) [PMID 28877994]; STRAP (IntAct/BioGRID) [PMID 24981860, 28514442, 29395067, 33961781]; TIFAB (IntAct) [PMID 32101751]; TMPRSS11B (BioGRID) [PMID 34709727]; TSC1 (IntAct/BioGRID) [PMID 21653829]; USP9X (BioGRID) [PMID 23112048].
GEMIN8 is in a complex with DDX20 (IntAct/CORUM) [PMID 12067652, 14681455, 15120993, 17178713, 32485878]; GEMIN2 (IntAct/CORUM) [PMID 12067652, 14681455, 15120993, 17178713, 32485878]; GEMIN4 (IntAct/CORUM) [PMID 12067652, 14681455, 15120993, 17178713, 32485878]; GEMIN5 (IntAct/CORUM) [PMID 12067652, 14681455, 15120993, 17178713, 32485878]; GEMIN6 (IntAct/CORUM) [PMID 12067652, 14681455, 15120993, 17178713, 32485878]; GEMIN7 (IntAct/CORUM) [PMID 12067652, 14681455, 15120993, 17178713, 32485878]; SMN1 (IntAct/CORUM) [PMID 12067652, 14681455, 15120993, 17178713, 32485878]; SMN2 (IntAct/CORUM) [PMID 12067652, 14681455, 15120993, 17178713, 32485878]; SNRPB (CORUM) [PMID 17178713]; SNRPD1 (CORUM) [PMID 17178713]; SNRPD2 (CORUM) [PMID 17178713]; SNRPD3 (CORUM) [PMID 17178713]; SNRPE (CORUM) [PMID 17178713]; SNRPF (CORUM) [PMID 17178713]; SNRPG (CORUM) [PMID 17178713]; STRAP (IntAct/CORUM) [PMID 12067652, 14681455, 15120993, 17178713, 32485878].